# Methylmalonic acidemia due to methylmalonyl-CoA epimerase deficiency

Organism: Homo sapiens
Source: Orphanet rare diseases and associated genes

Methylmalonic acidemia due to methylmalonyl-CoA epimerase deficiency is a rare inborn error of metabolism disease characterized by mild to moderate, persistent elevation of methylmalonic acid in plasma, urine and cerebrospinal fluid. Clinical presentation may include acute metabolic decompensation with metabolic acidosis (presenting with vomiting, dehydration, confusion, hallucinations), nonspecific neurological symptoms, or may also be asymptomatic.

Associated genes (1):
- MCEE (methylmalonyl-CoA epimerase): disease-causing germline mutation(s)

Identifier: ORPHA:308425
Parent terms: is a Methylmalonic acidemia without homocystinuria
